negative regulation of JNK cascade
Homo sapiens, Harmonizome dataset GO Biological Process Annotations 2025

Any process that stops, prevents, or reduces the frequency, rate or extent of signal transduction mediated by the JNK cascade. (Gene Ontology, GO_0046329)

Link: http://amigo.geneontology.org/amigo/term/GO:0046329
Set type: biological process
Association: gene-biological process associations from curated gene annotations
Measurement: association by literature curation

Genes (34):
- AIDA (axin interactor, dorsalization associated)
- AMBP (alpha-1-microglobulin/bikunin precursor)
- CYLD (CYLD lysine 63 deubiquitinase)
- DACT1 (dishevelled binding antagonist of beta catenin 1)
- DNAJA1 (DnaJ heat shock protein family (Hsp40) member A1)
- DUSP10 (dual specificity phosphatase 10)
- DUSP19 (dual specificity phosphatase 19)
- DUSP3 (dual specificity phosphatase 3)
- F2RL1 (F2R like trypsin receptor 1)
- FKTN (fukutin)
- GPS2 (G protein pathway suppressor 2)
- GSTP1 (glutathione S-transferase pi 1)
- HDAC3 (histone deacetylase 3)
- HIPK3 (homeodomain interacting protein kinase 3)
- ITCH (itchy E3 ubiquitin protein ligase)
- KLHL31 (kelch like family member 31)
- MAPK8IP1 (mitogen-activated protein kinase 8 interacting protein 1)
- MARVELD3 (MARVEL domain containing 3)
- MECOM (MDS1 and EVI1 complex locus)
- MEN1 (menin 1)
- NCOR1 (nuclear receptor corepressor 1)
- NPPA (natriuretic peptide A)
- PDCD4 (programmed cell death 4)
- PER1 (period circadian regulator 1)
- PINK1 (PTEN induced kinase 1)
- PRKN (parkin RBR E3 ubiquitin protein ligase)
- PRMT1 (protein arginine methyltransferase 1)
- PTPN22 (protein tyrosine phosphatase non-receptor type 22)
- SERPINB3 (serpin family B member 3)
- SH3RF2 (SH3 domain containing ring finger 2)
- SIRPA (signal regulatory protein alpha)
- TAOK3 (TAO kinase 3)
- ZMYND11 (zinc finger MYND-type containing 11)
- ZNF675 (zinc finger protein 675)
